GO term: CMG complex assembly
Species: Candida albicans SC5314
Database: Gene Ontology annotations
Description: The aggregation, arrangement and bonding together of a set of components to form the CMG complex, a protein complex that contains the GINS complex, Cdc45p, and the heterohexameric MCM complex, and that is involved in unwinding DNA during replication. The process begins when additional proteins (e.g. Cdc45 and Sld3) join the loaded, inactive double MCM hexamer at replication origins, and ends when Mcm10 triggers the separation of the Mcm2-7 double hexamers, forming two active CMG complexes.
Identifier: GO:0140529
Parent terms: is a DNA replication preinitiation complex assembly; part of nuclear cell cycle DNA replication initiation
Aspect: biological process
Evidence codes: IEA electronic annotation

Genes annotated directly (2):
- DPB2 (DNA polymerase epsilon noncatalytic subunit): acts upstream of or within, IEA
- POL2 (DNA polymerase epsilon catalytic subunit): acts upstream of or within, IEA
